# fatty acid binding

Organism: Sus scrofa
Source: Gene Ontology annotations
Aspect: molecular function
Evidence codes: IBA biological aspect of ancestor; IEA electronic annotation; ISS sequence or structural similarity

Binding to a fatty acid, an aliphatic monocarboxylic acids liberated from naturally occurring fats and oils by hydrolysis.

Genes annotated directly (4):
- ALB (albumin): enables, ISS
- FABP1 (fatty acid binding protein 1): enables, IEA; IBA
- PMP2 (peripheral myelin protein 2): enables, ISS; IEA
- ACOX1 (acyl-CoA oxidase 1): enables, IEA; IBA

Genes annotated directly: enables, IBA (9):
ACOX2 ACOXL CRABP2 FABP4 FABP5 FABP6 FABP7 RBP1 RBP2

Genes annotated directly: enables, IEA (4):
ACOX3, FABP2, HNF4A, SH3GLB1

Further genes annotated to more specific terms (10):
- A0A287B9U4
- A0A8W4FH83
- ALOX5AP (arachidonate 5-lipoxygenase activating protein)
- FABP3 (fatty acid binding protein 3)
- GPR31 (G protein-coupled receptor 31)
- ID3 (inhibitor of DNA binding 3)
- LOC145303668 (peripheral myelin protein 2-like)
- PPARD (peroxisome proliferator activated receptor delta)
- PRR7 (proline rich 7, synaptic)
- TMEM175 (transmembrane protein 175)

Identifier: GO:0005504
Parent terms: is a lipid binding; is a monocarboxylic acid binding
Child terms with annotated genes: long-chain fatty acid binding (11); leptomycin B binding (1)
